Disease: poor metabolism of thiopurines
Species: Rattus norvegicus
Database: Alliance of Genome Resources disease annotations
Description: An inherited metabolic disease that is characterized by significantly reduced activity of an enzyme that helps the body process drugs called thiopurines.
Identifier: DOID:0080172
Synonyms: 6 alpha mercaptopurine sensitivity; thiopurine methyltransferase deficiency; thiopurine S-methyltransferase deficiency; TPMTD; TPMT deficiency
Parent terms: is a autosomal recessive disease; is a drug allergy; is a purine-pyrimidine metabolic disorder; is a inherited metabolic disorder
Child terms with annotated genes: poor metabolism of thiopurines 2 (1); poor metabolism of thiopurines 1 (1)
Evidence codes: IEA electronic annotation

Associated genes (1):
- Tpmt (thiopurine S-methyltransferase): implicated via orthology, IEA based on Tpmt (Mmu)

Further genes annotated to more specific terms (1):
- Nudt15 (nudix hydrolase 15)
